# congenital myopathy

Organism: Homo sapiens
Source: Alliance of Genome Resources disease annotations
Evidence codes: IAGP association of genotype and phenotype; IEA electronic annotation

A myopathy that is characterized by hypotonia and weakness, usually present from birth.

Associated genes (3):
- HACD1 (3-hydroxyacyl-CoA dehydratase 1): implicated, IAGP
- SELENON (selenoprotein N): implicated via orthology, IEA based on selenon (Dre)
- LDB3 (LIM domain binding 3): implicated via orthology, IEA based on Ldb3 (Mmu)

Further genes annotated to more specific terms (102):
- ACTA1 (actin alpha 1, skeletal muscle)
- ACTB (actin beta)
- ACTC1 (actin alpha cardiac muscle 1)
- ACTG1 (actin gamma 1)
- ACTN2 (actinin alpha 2)
- AMPH (amphiphysin)
- ANKRD1 (ankyrin repeat domain 1)
- BAG3 (BAG cochaperone 3)
- BIN1 (bridging integrator 1)
- BIN2 (bridging integrator 2)
- CACNA1S (calcium voltage-gated channel subunit alpha1 S)
- CAV3 (caveolin 3)
- CCDC78 (coiled-coil domain containing 78)
- CFL1 (cofilin 1)
- CFL2 (cofilin 2)
- CLCN1 (chloride voltage-gated channel 1)
- CNTN1 (contactin 1)
- COL6A2 (collagen type VI alpha 2 chain)
- CRYAA (crystallin alpha A)
- CRYAB (crystallin alpha B)
- CTNS (cystinosin, lysosomal cystine transporter)
- DES (desmin)
- DNAJB1 (DnaJ heat shock protein family (Hsp40) member B1)
- DNAJB13 (DnaJ heat shock protein family (Hsp40) member B13)
- DNAJB4 (DnaJ heat shock protein family (Hsp40) member B4)
- DNAJB5 (DnaJ heat shock protein family (Hsp40) member B5)
- DNM2 (dynamin 2)
- DST (dystonin)
- DSTN (destrin, actin depolymerizing factor)
- FLNA (filamin A)
- FLNB (filamin B)
- FLNC (filamin C)
- FXR1 (FMR1 autosomal homolog 1)
- GFER (growth factor, augmenter of liver regeneration)
- HMGCS1 (3-hydroxy-3-methylglutaryl-CoA synthase 1)
- HSPB1 (heat shock protein family B (small) member 1)
- HSPB2 (heat shock protein family B (small) member 2)
- HSPB6 (heat shock protein family B (small) member 6)
- HSPB8 (heat shock protein family B (small) member 8)
- JPH1 (junctophilin 1)
- KBTBD13 (kelch repeat and BTB domain containing 13)
- KLHL31 (kelch like family member 31)
- KLHL40 (kelch like family member 40)
- KLHL41 (kelch like family member 41)
- KY (kyphoscoliosis peptidase)
- LMOD3 (leiomodin 3)
- MAP3K20 (mitogen-activated protein kinase kinase kinase 20)
- MEGF10 (multiple EGF like domains 10)
- MSTO1 (misato mitochondrial distribution and morphology regulator 1)
- MTM1 (myotubularin 1)
- MTMR1 (myotubularin related protein 1)
- MTMR14 (myotubularin related protein 14)
- MTMR2 (myotubularin related protein 2)
- MTMR3 (myotubularin related protein 3)
- MTMR4 (myotubularin related protein 4)
- MTMR6 (myotubularin related protein 6)
- MTMR7 (myotubularin related protein 7)
- MTMR8 (myotubularin related protein 8)
- MTMR9 (myotubularin related protein 9)
- MX1 (MX dynamin like GTPase 1)
- MX2 (MX dynamin like GTPase 2)
- MYBPC1 (myosin binding protein C1)
- MYF6 (myogenic factor 6)
- MYH1 (myosin heavy chain 1)
- MYH13 (myosin heavy chain 13)
- MYH15 (myosin heavy chain 15)
- MYH2 (myosin heavy chain 2)
- MYH3 (myosin heavy chain 3)
- MYH4 (myosin heavy chain 4)
- MYH6 (myosin heavy chain 6)
- MYH7 (myosin heavy chain 7)
- MYH7B (myosin heavy chain 7B)
- MYH8 (myosin heavy chain 8)
- MYL1 (myosin light chain 1)
- MYL2 (myosin light chain 2)
- MYO18B (myosin XVIIIB)
- MYOD1 (myogenic differentiation 1)
- MYOT (myotilin)
- MYPN (myopalladin)
- NEB (nebulin)
- PACSIN3 (protein kinase C and casein kinase substrate in neurons 3)
- PAX7 (paired box 7)
- PDLIM5 (PDZ and LIM domain 5)
- PDLIM7 (PDZ and LIM domain 7)
- PLN (phospholamban)
- PYROXD1 (pyridine nucleotide-disulphide oxidoreductase domain 1)
- RYR1 (ryanodine receptor 1)
- RYR2 (ryanodine receptor 2)
- RYR3 (ryanodine receptor 3)
- SCN4A (sodium voltage-gated channel alpha subunit 4)
- SPEG (striated muscle enriched protein kinase)
- STAC3 (SH3 and cysteine rich domain 3)
- SVIL (supervillin)
- TNNC2 (troponin C2, fast skeletal type)
- TNNT1 (troponin T1, slow skeletal type)
- TNNT2 (troponin T2, cardiac type)
- TNNT3 (troponin T3, fast skeletal type)
- TPM2 (tropomyosin 2)
- TPM3 (tropomyosin 3)
- TTN (titin)
- TUBA4A (tubulin alpha 4a)
- UNC45B (unc-45 myosin chaperone B)

Identifier: DOID:0081337
Synonyms: Batten Turner congenital myopathy
Parent terms: is a myopathy
Child terms with annotated genes: congenital myopathy 13 (1); congenital myopathy 25 (1); congenital myopathy 26 (1); congenital myopathy 27 (1); congenital myopathy 28 (1); congenital myopathy 29 (1); Compton-North congenital myopathy (1); congenital myopathy 4A (1); congenital myopathy 6 (10); congenital myopathy 1B (1); congenital myopathy 2B (1); congenital myopathy 2C (1); congenital myopathy 5 (1); congenital myopathy 8 (1); congenital myopathy 9A (1); congenital myopathy 9B (1); congenital myopathy 10B (1); congenital myopathy 14 (1); congenital myopathy 15 (1); congenital myopathy 16 (1); congenital myopathy 17 (1); congenital myopathy 18 (1); congenital myopathy 19 (1); congenital myopathy 20 (1); congenital myopathy 21 (4); congenital myopathy 22A (1); congenital myopathy 22B (1); congenital myopathy 4B (1); congenital myopathy 23 (1); hyaline body myopathy (10); congenital myopathy 10A (1); myotonia congenita (13); nemaline myopathy (20); congenital myopathy 1A (3); congenital structural myopathy (50)
